dry skin
Homo sapiens, Harmonizome dataset HPO Gene-Disease Associations

Skin characterized by the lack of natural or normal moisture. (Human Phenotype Ontology, HP_0000958)

Link: http://compbio.charite.de/hpoweb/showterm?id=HP:0000958
Set type: phenotype
Association: gene-phenotype associations by mapping disease genes to disease phenotypes
Measurement: association by data aggregation

Genes (98):
HLCS, ERCC4, POT1, NOTCH2, THRA, ERCC6, GJB4, CYP4F22, BRAF, LIPN, SAT1, ATP6V0A2, KANSL1, CHD7, MC1R, RNF168, MPST, NAGA, CAV1, TP63, TERT, LIG4, PEPD, PAX8, SOX3,
RAG1, NSDHL, ELOVL4, SLC5A5, RMRP, NIPAL4, FIG4, MAP2K2, WNT10A, TRPM1, UBE2A, EDAR, INSR, IL7R, CCR6, KRAS, ERCC8, MBTPS2, ADA, PROKR2, FUCA1, TGM1, FERMT1, CASR, ALOX12B,
PHYH, RAF1, CCN2, RAG2, ATP7A, KIAA0319L, PKP1, IKBKG, DOLK, IRF5, POLH, PCNT, CDKN2B, PAH, IFT43, ABCA12, ABCA1, SPINK5, TINF2, PEX7, NSUN2, GJB3, HESX1, CLDN1, SLC39A4,
MAP2K1, TRAF6, OTX2, OFD1, RNU4ATAC, UVSSA, CDKN2D, ALDH3A2, BTD, DCLRE1C, TRH, NOD2, STS, HLA-DRB1, GNA11, EDA, FGFR1, CDK4, KIF11, IL2RG, CDKN2A, SOX2, EDARADD
